Phenotype: locomotion variant (part 3 of 3)
Species: Caenorhabditis elegans
Database: WormBase phenotype annotations
Description: Animals exhibit deviations in self-propelled movement on a solid medium compared to control animals.
Identifier: WBPhenotype:0000643
Parent terms: is a movement variant
Child terms with annotated genes: activity level variant (773); forward locomotion variant (258); burrowing abnormal (14); locomotor coordination variant (546)
Further genes annotated only to more specific terms: 536

Genes whose perturbation gives this phenotype, continued:
- mboa-1: (RNAi) WBPaper00006395
- D1046.6: (RNAi) WBPaper00006395
- usp-48: (RNAi) WBPaper00006395
- C06A1.9: (RNAi) WBPaper00026635
- lin-5: (allele) WBPaper00000008; (allele) WB:WBVar00144014; (RNAi) WBPaper00005654
- mltn-5: (RNAi) WBPaper00026635
- Y19D2B.1: (RNAi) WBPaper00006395
- tln-1: (allele) WBPaper00000031; (RNAi) WBPaper00004402; (RNAi) WBPaper00006395; 2 more
- E03H4.8: (RNAi) WBPaper00004402; (RNAi) WBPaper00006395
- exc-4 (Chloride intracellular channel exc-4): (allele) WB:WBVar00241553
- nekl-3: (RNAi) WBPaper00006395
- his-7: (RNAi) WBPaper00006395
- nra-2: (allele) WBPaper00034730; (RNAi) WBPaper00026635
- vha-12: (RNAi) WBPaper00024497
- prx-19: (RNAi) WBPaper00006395
- bir-1: (RNAi) WBPaper00024497; (RNAi) WBPaper00005853
- C50F4.6 (Cold-shock protein): (RNAi) WBPaper00006395
- inf-1: (RNAi) WBPaper00006395
- arf-1: (RNAi) WBPaper00005654; (RNAi) WBPaper00006395; (RNAi) WBPaper00046120
- col-122: (RNAi) WBPaper00006395
- F47B7.2: (RNAi) WBPaper00006395
- eas-1: (RNAi) WBPaper00005654
- ZC262.7: (RNAi) WBPaper00005654; (RNAi) WBPaper00006395; (RNAi) WBPaper00024200; 1 more
- his-2: (RNAi) WBPaper00006395
- F31F4.1: (RNAi) WBPaper00006395
- unc-63: (allele) WBPaper00000031; (allele) WBPaper00000484; (RNAi) WBPaper00040284
- his-41: (RNAi) WBPaper00006395
- ned-8: (RNAi) WBPaper00006395
- unc-74: (allele) WBPaper00000484; (allele) WBPaper00035548
- ran-1: (RNAi) WBPaper00005654
- ncbp-1: (RNAi) WBPaper00004402; (RNAi) WBPaper00006395
- mum-1: (allele) WB:WBVar00241240
- stu-2: (allele) WB:WBVar00144717
- sup-9: (allele) WBPaper00036021
- bus-8B: (RNAi) WBPaper00006395
- his-8: (RNAi) WBPaper00006395
- F25H2.14: (RNAi) WBPaper00006395
- K07E12.11: (allele) WB:WBVar00091423
- col-157: (RNAi) WBPaper00006395
- lpd-9: (RNAi) WBPaper00005152
- taf-4: (RNAi) WBPaper00006395
- fbn-1: (RNAi) WBPaper00005654; (RNAi) WBPaper00006395
- Y34D9A.3: (RNAi) WBPaper00028984
- kin-10: (RNAi) WBPaper00006395; (RNAi) WBPaper00029258
- unc-2: (allele) WBPaper00000031; (allele) WBPaper00003760; (allele) WB:WBVar00088501; 5 more
- rba-1: (RNAi) WBPaper00004402
- M03F4.6: (RNAi) WBPaper00005654; (RNAi) WBPaper00006395
- col-168 (Nematode cuticle collagen N-terminal domain-containing protein): (RNAi) WBPaper00006395
- srf-8: (allele) WBPaper00001576
- algn-10: (RNAi) WBPaper00024345
- F53F1.2: (RNAi) WBPaper00005654; (RNAi) WBPaper00006395
- cpr-9: (RNAi) WBPaper00006395
- mdf-2: (RNAi) WBPaper00006395
- cdt-1: (RNAi) WBPaper00029258
- nlp-2: (RNAi) WBPaper00045671
- lpin-1: (RNAi) WBPaper00024497
- sec-62: (RNAi) WBPaper00005654
- sup-26: (RNAi) WBPaper00006395
- tag-30 (BTB domain-containing protein): (RNAi) WBPaper00027214
- egl-8 (1-phosphatidylinositol 4,5-bisphosphate phosphodiesterase;1-phosphatidylinositol 4,5-bisphosphate phosphodiesterase beta egl-8;Phosphoinositide phospholipase C): (allele) WBPaper00040857
- pyr-1: (RNAi) WBPaper00005654
- F02D8.1 (uncharacterized protein): (RNAi) WBPaper00026841
- ref-2: (allele) WBPaper00059400; (RNAi) WBPaper00006395
- apg-1: (RNAi) WBPaper00004402
- pat-4: (RNAi) WBPaper00005654; (RNAi) WBPaper00024497
- fln-2: (RNAi) WBPaper00005654; (RNAi) WBPaper00006395; (RNAi) WBPaper00046120
- ptr-4: (RNAi) WBPaper00005654; (RNAi) WBPaper00006395; (RNAi) WBPaper00026841
- nlp-3: (RNAi) WBPaper00045671
- dct-11: (RNAi) WBPaper00027214
- tag-234: (RNAi) WBPaper00027214
- his-16: (RNAi) WBPaper00006395
- cyp-13A4: (RNAi) WBPaper00005654; (RNAi) WBPaper00006395
- unc-40: (allele) WBPaper00000031; (allele) WBPaper00001105; (allele) WBPaper00027335; 2 more
- bli-5: (RNAi) WBPaper00006395
- T10B5.3: (RNAi) WBPaper00005599; (RNAi) WBPaper00005654; (RNAi) WBPaper00006395; 1 more
- dpy-9: (RNAi) WBPaper00005654
- Y39E4B.13: (RNAi) WBPaper00024497
- unc-46: (allele) WBPaper00000031
- cct-5: (RNAi) WBPaper00006395
- his-6: (RNAi) WBPaper00006395
- dld-1: (RNAi) WBPaper00027214
- his-53: (RNAi) WBPaper00006395
- prp-19: (RNAi) WBPaper00029258
- rog-1: (RNAi) WBPaper00004651
- C15C6.3: (RNAi) WBPaper00006395
- dpy-22: (RNAi) WBPaper00006395; (RNAi) WBPaper00042082
- T04G9.4: (RNAi) WBPaper00005654; (RNAi) WBPaper00006395
- clec-41: (RNAi) WBPaper00006395
- C17D12.20: (allele) WB:WBVar01473938; (allele) WB:WBVar01473940; (allele) WB:WBVar01473944
- ceh-6: (RNAi) WBPaper00004402; (RNAi) WBPaper00006395; (RNAi) WBPaper00004509
- stu-8: (allele) WBPaper00003120
- mop-25.2: (RNAi) WBPaper00005654; (RNAi) WBPaper00006395
- let-504: (RNAi) WBPaper00006395
- his-48: (RNAi) WBPaper00006395
- emc-2: (RNAi) WBPaper00006395
- lrp-1: (RNAi) WBPaper00004402; (RNAi) WBPaper00006395; (RNAi) WBPaper00024460
- ceh-20: (allele) WBPaper00028766; (RNAi) WBPaper00004403; (RNAi) WBPaper00005654; 1 more
- slc-9B.1: (RNAi) WBPaper00005654
- F10C1.t2: (RNAi) WBPaper00006395
- glb-12: (RNAi) WBPaper00005654
- F33H2.8: (RNAi) WBPaper00004402; (RNAi) WBPaper00006395
- nhx-1: (RNAi) WBPaper00006395
- Y53C10A.15: (RNAi) WBPaper00006395
- pdfr-1: (RNAi) WBPaper00006395
- tag-151: (RNAi) WBPaper00005654
- Y53H1C.3: (RNAi) WBPaper00027214
- npp-21: (RNAi) WBPaper00006395
- F35A5.5: (RNAi) WBPaper00006395
- Y65B4A.2: (RNAi) WBPaper00006395
- rpb-3: (RNAi) WBPaper00006395
- sams-5: (RNAi) WBPaper00006395
- rfp-1: (RNAi) WBPaper00006395; (RNAi) WBPaper00029258
- bckd-1B: (RNAi) WBPaper00006395
- pkc-2: (RNAi) WBPaper00046120
- tiar-1: (RNAi) WBPaper00029258
- copa-1: (RNAi) WBPaper00004402; (RNAi) WBPaper00024200
- frh-1: (RNAi) WBPaper00005599
- B0250.19: (RNAi) WBPaper00006395
- evl-14: (RNAi) WBPaper00006395
- pbs-1: (RNAi) WBPaper00006395
- capg-1: (allele) WBPaper00032450; (RNAi) WBPaper00004402; (RNAi) WBPaper00006395; 1 more
- unc-11: (allele) WBPaper00000031; (RNAi) WBPaper00024200; (RNAi) WBPaper00040284
- stu-10: (allele) WBPaper00003120
- vab-15: (RNAi) WBPaper00006395
- cus-2: (RNAi) WBPaper00004402
- dcr-1: (RNAi) WBPaper00006395
- deg-3: (allele) WBPaper00041959; (allele) WB:WBVar00266693
- Y48G1C.8: (RNAi) WBPaper00004402; (RNAi) WBPaper00028984; (RNAi) WBPaper00026635
- ddb-1: (RNAi) WBPaper00005654; (RNAi) WBPaper00006395; (RNAi) WBPaper00036429
- unc-75: (allele) WBPaper00006029; (allele) WB:WBVar01473934; (allele) WB:WBVar01473935; 8 more
- stc-1: (RNAi) WBPaper00005654; (RNAi) WBPaper00006395
- dyci-1 (WD_REPEATS_REGION domain-containing protein): (allele) WBPaper00064723
- peb-1: (RNAi) WBPaper00005654; (RNAi) WBPaper00006395
- Y65B4BL.3: (RNAi) WBPaper00004402
- tpst-1: (RNAi) WBPaper00006395; (RNAi) WBPaper00024497; (RNAi) WBPaper00024673; 1 more
- unc-29: (allele) WBPaper00000031; (allele) WBPaper00000484; (allele) WBPaper00035548; 2 more
- rpt-6: (RNAi) WBPaper00006395
- him-10: (RNAi) WBPaper00004737; (RNAi) WBPaper00006395
- gogo-1: (RNAi) WBPaper00029258
- ssq-2: (RNAi) WBPaper00006395
- ccpp-1: (RNAi) WBPaper00027214
- fat-3: (RNAi) WBPaper00005654; (RNAi) WBPaper00006395
- coq-1: (RNAi) WBPaper00006395; (RNAi) WBPaper00027214
- xrn-2: (RNAi) WBPaper00005654
- tat-5: (allele) WBPaper00032450
- C01B10.11 (DUF7596 domain-containing protein): (RNAi) WBPaper00006395
- rig-4: (RNAi) WBPaper00024200
- his-34: (RNAi) WBPaper00006395
- cdk-2: (RNAi) WBPaper00006395
- dpy-13: (RNAi) WBPaper00006395
- prcc-1: (RNAi) WBPaper00006395
- nxt-1: (RNAi) WBPaper00004402; (RNAi) WBPaper00006395
- gpr-2: (RNAi) WBPaper00006395; (RNAi) WBPaper00036429
- nap-1: (RNAi) WBPaper00006395
- ubc-12: (RNAi) WBPaper00006395
- smgl-1: (RNAi) WBPaper00004402; (RNAi) WBPaper00006395
- xpo-2: (RNAi) WBPaper00006395
- ptr-6: (RNAi) WBPaper00026841
- saps-1: (RNAi) WBPaper00005654; (RNAi) WBPaper00006395
- his-10: (RNAi) WBPaper00006395
- nog-1: (RNAi) WBPaper00006395
- F59G1.12: (allele) WB:WBVar00143592
- lpr-5: (RNAi) WBPaper00005654; (RNAi) WBPaper00006395
- dxbp-1: (RNAi) WBPaper00006395; (RNAi) WBPaper00029258
- F10D11.6: (RNAi) WBPaper00029258
- sand-1: (RNAi) WBPaper00028972
- unc-8: (allele) WBPaper00000031; (RNAi) WBPaper00040284
- F59G1.13: (allele) WB:WBVar00143592
- pbs-6: (RNAi) WBPaper00005654; (RNAi) WBPaper00006395
- epi-1 (Laminin-like protein epi-1): (allele) WBPaper00002978; (RNAi) WBPaper00005654
- cst-2: (RNAi) WBPaper00006132
- gmap-1: (RNAi) WBPaper00006395
- ttbk-7: (RNAi) WBPaper00006395
- rpn-9: (RNAi) WBPaper00005654; (RNAi) WBPaper00006395
- rbm-25: (RNAi) WBPaper00006395
- bli-2: (RNAi) WBPaper00006395
- clec-1: (RNAi) WBPaper00005654
- Y17G7B.18 (putative RNA methyltransferase Y17G7B.18): (RNAi) WBPaper00006395
- syd-9: (RNAi) WBPaper00025054; (RNAi) WBPaper00029258
- C03B1.2: (RNAi) WBPaper00027214
- kbp-3: (RNAi) WBPaper00005654; (RNAi) WBPaper00006395
- stu-11: (allele) WBPaper00003120
- unc-64: (allele) WBPaper00000031; (allele) WB:WBVar00143056; (RNAi) WBPaper00040284
- gpb-1: (RNAi) WBPaper00006395
- ect-2 (Protein ECT2): (allele) WB:WBVar00144297; (RNAi) WBPaper00026774
- let-522 (uncharacterized protein): (RNAi) WBPaper00006395; (RNAi) WBPaper00024497; (RNAi) WBPaper00029258
- goa-1: (allele) WBPaper00062031; (allele) WB:WBVar00089556; (RNAi) WBPaper00004402; 1 more
- ZC373.5: (RNAi) WBPaper00005654
- rsp-6 (putative splicing factor, arginine/serine-rich 6): (RNAi) WBPaper00005960
- pqn-83: (RNAi) WBPaper00024497
- npp-20: (RNAi) WBPaper00005654; (RNAi) WBPaper00006395
- ran-5: (RNAi) WBPaper00006395
- uaf-2: (RNAi) WBPaper00029258
- let-355: (RNAi) WBPaper00028984
- mig-12: (allele) WBPaper00001105
- mrps-14: (RNAi) WBPaper00029258
- rae-1: (RNAi) WBPaper00006395
- fam-2: (allele) WBPaper00002978
- rsp-5: (RNAi) WBPaper00003988
- gbf-1: (RNAi) WBPaper00006395
- ccar-1: (RNAi) WBPaper00006395
- eya-1: (allele) WBPaper00026796; (RNAi) WBPaper00026796
- unc-84: (RNAi) WBPaper00006395
- col-34: (RNAi) WBPaper00006395
- dig-1: (allele) WB:WBVar00091423
- clr-1: (RNAi) WBPaper00006395
- ceh-43: (RNAi) WBPaper00006395
- pold-2: (RNAi) WBPaper00006395
- str-245: (RNAi) WBPaper00026635
- scc-2: (RNAi) WBPaper00005654
- Y47G6A.18: (RNAi) WBPaper00004402; (RNAi) WBPaper00006395
- jkk-1: (allele) WBPaper00032209
- bus-17: (allele) WB:WBVar00145053
- rtfo-1: (RNAi) WBPaper00006395
- nhx-2: (RNAi) WBPaper00046120
- his-49: (RNAi) WBPaper00006395
- 21ur-15508: (allele) WB:WBVar00241194
- F07E5.5: (RNAi) WBPaper00005654; (RNAi) WBPaper00036429
- ekl-7: (RNAi) WBPaper00004402; (RNAi) WBPaper00036429
- anr-1: (RNAi) WBPaper00005654; (RNAi) WBPaper00006395
- lam-2: (RNAi) WBPaper00005654
- unc-6: (allele) WBPaper00000031; (allele) WBPaper00001105; (allele) WBPaper00027335; 2 more
- guk-1: (RNAi) WBPaper00006395
- R06B9.7: (allele) WBPaper00002870
- ptr-23: (RNAi) WBPaper00006395
- T08B2.11: (RNAi) WBPaper00006395
- F54C9.12: (RNAi) WBPaper00006395
- srf-9: (allele) WBPaper00001576
- snt-1: (allele) WB:WBVar00000038; (allele) WB:WBVar00088803; (allele) WB:WBVar00088818
- alh-6: (RNAi) WBPaper00006395
- pod-2: (RNAi) WBPaper00005654
- K09C6.7: (RNAi) WBPaper00027214
- let-381: (RNAi) WBPaper00006395
- ruvb-2: (RNAi) WBPaper00037111
- rfl-1: (RNAi) WBPaper00006395
- his-37: (RNAi) WBPaper00006395
- R07E5.7: (RNAi) WBPaper00006395
- aex-1: (RNAi) WBPaper00027214
- npr-1 (Neuropeptide receptor npr-1): (allele) WBPaper00056622
- cccp-1: (allele) WB:WBVar00143762
- stu-15: (allele) WBPaper00003120
- unc-108: (allele) WBPaper00000031; (RNAi) WBPaper00006395; (RNAi) WBPaper00040284
- rme-8: (RNAi) WBPaper00004402; (RNAi) WBPaper00006395; (RNAi) WBPaper00004509
- lin-49 (Protein lin-49): (RNAi) WBPaper00006395
- his-3: (RNAi) WBPaper00006395
- C26B9.3: (RNAi) WBPaper00006395
- lin-17: (allele) WB:WBVar00089659
- mbk-1: (RNAi) WBPaper00026635
- scc-3: (RNAi) WBPaper00006112
- syx-5: (RNAi) WBPaper00006395
- stu-14: (allele) WBPaper00003120
- mau-8: (allele) WB:WBVar00241256
- cyl-1: (RNAi) WBPaper00024497
- ZC247.1: (allele) WBPaper00000762
- mec-7: (RNAi) WBPaper00029258
- tmem-39: (RNAi) WBPaper00006395
- lam-1: (RNAi) WBPaper00005654
- F49C12.12: (RNAi) WBPaper00005654; (RNAi) WBPaper00006395
- unc-26: (allele) WBPaper00000031; (allele) WBPaper00001303; (RNAi) WBPaper00006395
- R106.8: (RNAi) WBPaper00027214
- let-49: (RNAi) WBPaper00006395
- col-97: (RNAi) WBPaper00006395
- hlh-2: (RNAi) WBPaper00005654; (RNAi) WBPaper00004509
- C27D6.1: (RNAi) WBPaper00005654
- cogc-3: (RNAi) WBPaper00006395
- cytb-5.1 (Cytochrome b5): (RNAi) WBPaper00005654; (RNAi) WBPaper00006395
- blmp-1: (allele) WB:WBVar00249587; (RNAi) WBPaper00005654; (RNAi) WBPaper00006395
- W06E11.1: (RNAi) WBPaper00005599
- F47G6.3: (RNAi) WBPaper00027214
- C03A7.2: (RNAi) WBPaper00006395
- eps-8: (RNAi) WBPaper00005654; (RNAi) WBPaper00006395
- rnp-4: (RNAi) WBPaper00029258
- adt-2 (A disintegrin and metalloproteinase with thrombospondin motifs adt-2;Peptidase M12B domain-containing protein): (RNAi) WBPaper00005654; (RNAi) WBPaper00006395
- Y55D5A.1: (RNAi) WBPaper00006395
- ptr-8: (RNAi) WBPaper00026841
- gsp-2: (RNAi) WBPaper00029258
- grd-14: (RNAi) WBPaper00026841
- F38H4.5: (RNAi) WBPaper00027214
- lpr-4: (RNAi) WBPaper00006395
- C01G10.20: (allele) WBPaper00001105
- inos-1: (RNAi) WBPaper00005654; (RNAi) WBPaper00006395
- top-1: (RNAi) WBPaper00006395
- nhr-40: (allele) WBPaper00032009
- lpr-3: (RNAi) WBPaper00005654; (RNAi) WBPaper00006395
- tsp-18: (RNAi) WBPaper00027214
- gtf-2H1: (RNAi) WBPaper00006395
- mup-2: (RNAi) WBPaper00006395; (RNAi) WBPaper00026635; (RNAi) WBPaper00040284
- psf-3: (RNAi) WBPaper00006395
- mtm-3: (RNAi) WBPaper00031664
- vgln-1: (RNAi) WBPaper00006395
- let-60 (Ras protein let-60): (allele) WBPaper00001105; (allele) WBPaper00005245; (RNAi) WBPaper00006395; 1 more
- ribo-1: (RNAi) WBPaper00026635
- mgrn-1: (RNAi) WBPaper00005654; (RNAi) WBPaper00006395
- unc-101 (AP-1 complex subunit mu-1-I;MHD domain-containing protein): (allele) WBPaper00001868; (allele) WB:WBVar00088529; (RNAi) WBPaper00006395; 2 more
- aldo-2: (RNAi) WBPaper00006395
- spc-1: (RNAi) WBPaper00005654; (RNAi) WBPaper00006395; (RNAi) WBPaper00024200
- mlt-7: (RNAi) WBPaper00005654; (RNAi) WBPaper00006395
- prp-9: (RNAi) WBPaper00029258
- his-20: (RNAi) WBPaper00006395
- snr-6: (RNAi) WBPaper00006395
- zyx-1: (RNAi) WBPaper00046120
- cfim-2 (Cleavage and polyadenylation specificity factor subunit 6;RRM domain-containing protein): (RNAi) WBPaper00006395
- nlp-7: (allele) WB:WBVar00251778; (RNAi) WBPaper00045671
- taf-10: (RNAi) WBPaper00006395
- dkf-1: (RNAi) WBPaper00027322
- dsh-2: (RNAi) WBPaper00005654
- F54C9.9: (RNAi) WBPaper00029258
- Y45F10C.1: (RNAi) WBPaper00027214
- col-125: (RNAi) WBPaper00006395
- ldb-1 (LIM domain-binding protein 1;LIM interaction domain-containing protein): (RNAi) WBPaper00005654; (RNAi) WBPaper00004360
- lev-10: (allele) WBPaper00035548; (allele) WB:WBVar00275246
- ptr-14: (RNAi) WBPaper00026841
- tba-4: (RNAi) WBPaper00006395
- duox-2 (NAD(P)H oxidase (H2O2-forming)): (RNAi) WBPaper00006395; (RNAi) WBPaper00004841
- nlp-55 (Neuropeptide-Like Protein): (RNAi) WBPaper00006395
- ostb-1 (Dolichyl-diphosphooligosaccharide--protein glycosyltransferase 48 kDa subunit): (RNAi) WBPaper00005654
- F53F1.14: (RNAi) WBPaper00005654; (RNAi) WBPaper00006395
- col-110: (RNAi) WBPaper00006395
- B0310.6: (RNAi) WBPaper00027214
- ntl-2.1: (RNAi) WBPaper00005654; (RNAi) WBPaper00006395; (RNAi) WBPaper00029258
- unc-42: (allele) WBPaper00000031; (RNAi) WBPaper00006395
- unc-119: (allele) WB:WBVar00144850
- dpy-4: (RNAi) WBPaper00006395
- his-58: (RNAi) WBPaper00006395
- alg-1: (RNAi) WBPaper00005654; (RNAi) WBPaper00006395
- F47G4.14: (RNAi) WBPaper00027214
- cyd-1: (RNAi) WBPaper00003752
- kle-2: (allele) WBPaper00032450; (allele) WB:WBVar00250792; (RNAi) WBPaper00006395
- ula-1: (RNAi) WBPaper00005599; (RNAi) WBPaper00029258
- ncx-9: (RNAi) WBPaper00027214
- sad-1: (allele) WBPaper00028886
- pole-1: (RNAi) WBPaper00006395
- eif-3.B: (RNAi) WBPaper00005654
- rhgf-3: (RNAi) WBPaper00006395
- pdk-1: (allele) WBPaper00029116
- lin-16: (allele) WB:WBVar00144273
- zyg-8: (RNAi) WBPaper00004403; (RNAi) WBPaper00025054
- Y57G11C.31: (RNAi) WBPaper00006395
- nlp-12: (RNAi) WBPaper00045671
- spcs-2: (RNAi) WBPaper00005654; (RNAi) WBPaper00006395
- mnp-1: (allele) WBPaper00002978; (RNAi) WBPaper00006395
- lin-9: (RNAi) WBPaper00006395
- unc-25: (allele) WBPaper00000031
- kbp-1 (KNL (kinetochore null) Binding Protein): (RNAi) WBPaper00005654; (RNAi) WBPaper00006395; (RNAi) WBPaper00029258
- ints-6: (RNAi) WBPaper00005654; (RNAi) WBPaper00006395
- srg-69: (RNAi) WBPaper00005654
- grd-3: (RNAi) WBPaper00026841
- unc-3: (allele) WBPaper00000031; (allele) WBPaper00032217; (allele) WBPaper00040449; 3 more
- fbf-1: (RNAi) WBPaper00006395; (RNAi) WBPaper00036429
- unc-20: (allele) WBPaper00000031
- pdi-6: (RNAi) WBPaper00006395
- Y37D8A.16: (RNAi) WBPaper00006395
- sir-2.3: (RNAi) WBPaper00027214
- Y67D8C.25: (allele) WBPaper00004883
- ptr-11: (RNAi) WBPaper00026841
- mau-4: (allele) WB:WBVar00241249
- glb-23: (RNAi) WBPaper00027214
- his-17: (RNAi) WBPaper00006395
- gsk-3: (allele) WBPaper00028886; (RNAi) WBPaper00027214
- aex-6: (RNAi) WBPaper00040284
- gsy-1: (RNAi) WBPaper00005654
- sma-1: (RNAi) WBPaper00006395
- madd-2: (allele) WBPaper00038152
- ccb-1: (RNAi) WBPaper00006395
- rhi-1 (putative rho GDP-dissociation inhibitor): (RNAi) WBPaper00006395
- bli-4: (RNAi) WBPaper00006395
- prp-17: (RNAi) WBPaper00004402; (RNAi) WBPaper00006395
- F36A2.3: (RNAi) WBPaper00006395
- mdt-18: (RNAi) WBPaper00006395; (RNAi) WBPaper00028984
- smc-4: (allele) WBPaper00032450
- C24D10.4: (RNAi) WBPaper00006395
- let-92: (RNAi) WBPaper00027214
- K09C6.8: (RNAi) WBPaper00027214
- unc-79: (allele) WBPaper00000958
- hil-1: (RNAi) WBPaper00005366
- vps-37: (RNAi) WBPaper00005654; (RNAi) WBPaper00006395
- sep-1: (allele) WBPaper00040142
- zyg-1: (allele) WBPaper00003120; (allele) WB:WBVar00000348; (RNAi) WBPaper00004699
- rnp-6: (RNAi) WBPaper00028984; (RNAi) WBPaper00029258
- ddx-46: (RNAi) WBPaper00029258
- syc-1: (allele) WBPaper00002978
- acc-2: (allele) WBPaper00046043
- F49B2.6: (RNAi) WBPaper00006395
- sri-62: (RNAi) WBPaper00027214
- ztf-11: (RNAi) WBPaper00004402
- gtf-2E1: (RNAi) WBPaper00006395
- lin-3: (RNAi) WBPaper00027214
- rab-7: (RNAi) WBPaper00006395; (RNAi) WBPaper00029258
- tads-1 (Replication termination factor 2): (RNAi) WBPaper00006395
- unc-31 (Calcium-dependent secretion activator): (allele) WBPaper00030754; (allele) WB:WBVar00089503
- eif-3.H: (RNAi) WBPaper00006395
- lin-29: (RNAi) WBPaper00006395
- apm-1: (RNAi) WBPaper00004402; (RNAi) WBPaper00006395; (RNAi) WBPaper00004278
- bltp-3B: (allele) WBPaper00040698
- elt-1: (RNAi) WBPaper00005654
- usp-5: (RNAi) WBPaper00006395
- dab-1: (RNAi) WBPaper00005654; (RNAi) WBPaper00029258
- nck-1: (RNAi) WBPaper00046120
- cyk-4: (RNAi) WBPaper00024497; (RNAi) WBPaper00029258
- ric-8: (RNAi) WBPaper00004296
- C49A1.11: (allele) WBPaper00026796
- gar-1: (RNAi) WBPaper00006132
- snr-7: (RNAi) WBPaper00004402; (RNAi) WBPaper00006395
- asp-5: (RNAi) WBPaper00027214
- srpa-72: (RNAi) WBPaper00005654; (RNAi) WBPaper00006395
- syc-2: (allele) WBPaper00002978
- Y56A3A.2: (RNAi) WBPaper00028984
- rack-1: (RNAi) WBPaper00046120
- pbs-2: (RNAi) WBPaper00004402; (RNAi) WBPaper00006395
- E02D9.1: (RNAi) WBPaper00006395
- fkb-6: (RNAi) WBPaper00027214
- D1069.3: (RNAi) WBPaper00006395
- slc-25A51: (RNAi) WBPaper00027214
- wrt-1: (RNAi) WBPaper00026841
- C27D6.3: (RNAi) WBPaper00005654
- M57.2: (RNAi) WBPaper00005654; (RNAi) WBPaper00006395
- ufd-2: (RNAi) WBPaper00029196
- F13E6.2: (RNAi) WBPaper00029258
- pros-1: (RNAi) WBPaper00005654; (RNAi) WBPaper00006395
- his-21: (RNAi) WBPaper00006395
- bec-1: (RNAi) WBPaper00006395
- ran-4: (RNAi) WBPaper00006395
- mau-3: (allele) WB:WBVar00241229
- Y4C6B.2: (RNAi) WBPaper00005654
- ins-33: (RNAi) WBPaper00004402
- T23G5.7: (RNAi) WBPaper00029258
- rpia-1: (RNAi) WBPaper00006395
- unc-49: (allele) WBPaper00000031
- nekl-2: (RNAi) WBPaper00004402; (RNAi) WBPaper00006395
- F55A12.14: (allele) WBPaper00031242
- Y87G2A.1: (RNAi) WBPaper00006395
- K09E4.1: (RNAi) WBPaper00029258
- C06A5.13: (allele) WBPaper00032351
- col-170: (RNAi) WBPaper00006395
- ppfr-4: (RNAi) WBPaper00029258
- xpo-1: (RNAi) WBPaper00006395
- str-81: (RNAi) WBPaper00006395
- F44E5.1: (RNAi) WBPaper00026635
- F58F6.5: (RNAi) WBPaper00006395
- trpp-8 (Trafficking protein particle complex subunit 8): (RNAi) WBPaper00028984
- unc-103: (allele) WBPaper00002305; (RNAi) WBPaper00024345; (RNAi) WBPaper00040284; 1 more
- ceh-10: (allele) WBPaper00002978
- lev-9: (allele) WB:WBVar00275211
- mdt-30: (RNAi) WBPaper00005654
- unc-44: (allele) WBPaper00003760; (allele) WBPaper00055317; (allele) WBPaper00059548; 2 more
- jnk-1: (allele) WBPaper00004889
- inx-12: (RNAi) WBPaper00006395
- pabp-2: (RNAi) WBPaper00004402; (RNAi) WBPaper00005599; (RNAi) WBPaper00006395
- aps-1: (RNAi) WBPaper00006395
- twk-31: (RNAi) WBPaper00006395
- C36E6.2: (RNAi) WBPaper00006395; (RNAi) WBPaper00026635
- unc-36: (allele) WBPaper00000031; (allele) WBPaper00003760; (RNAi) WBPaper00040284
- subs-4: (RNAi) WBPaper00029258
- unc-116: (allele) WBPaper00055317; (RNAi) WBPaper00005654; (RNAi) WBPaper00006395; 2 more
- vha-20: (RNAi) WBPaper00006395
- T28D9.11 (uncharacterized protein): (RNAi) WBPaper00027214
- cah-4: (RNAi) WBPaper00006395
- lin-11: (allele) WBPaper00000762
- bcas-2: (RNAi) WBPaper00006395; (RNAi) WBPaper00029258
- unc-32: (allele) WBPaper00000031; (RNAi) WBPaper00006395; (RNAi) WBPaper00040284
- icln-1: (RNAi) WBPaper00006395
- aspm-1: (RNAi) WBPaper00004402; (RNAi) WBPaper00006395
- sams-4: (RNAi) WBPaper00006395
- his-27: (RNAi) WBPaper00006395
- mlc-3: (RNAi) WBPaper00005654; (RNAi) WBPaper00006395; (RNAi) WBPaper00026635
- gcy-34: (RNAi) WBPaper00027214
- cyh-1 (Cyclin-H): (RNAi) WBPaper00005654
- let-502: (RNAi) WBPaper00046120
- dbr-1: (RNAi) WBPaper00006395
- evl-20: (RNAi) WBPaper00005654
- lam-3: (RNAi) WBPaper00006395
- mrck-1: (RNAi) WBPaper00006395
- cpx-1: (allele) WB:WBVar00092762
- mir-1832.1: (RNAi) WBPaper00006395
- fam-1: (allele) WBPaper00002978
- egl-19 (Voltage-dependent L-type calcium channel subunit alpha): (allele) WBPaper00002305
- sft-4: (RNAi) WBPaper00029258
- ykt-6: (RNAi) WBPaper00006395; (RNAi) WBPaper00024497
- qua-1: (RNAi) WBPaper00005654; (RNAi) WBPaper00006395; (RNAi) WBPaper00026841
- aco-2: (RNAi) WBPaper00005654; (RNAi) WBPaper00006395
- D1046.2: (RNAi) WBPaper00005654
- mca-3: (allele) WBPaper00004883
- did-2 (Charged multivesicular body protein 1b): (RNAi) WBPaper00004402; (RNAi) WBPaper00006395; (RNAi) WBPaper00025169
- crb-1: (RNAi) WBPaper00040284
- bub-1: (allele) WB:WBVar00251643; (RNAi) WBPaper00006395
- F35A5.t1: (RNAi) WBPaper00006395
- calu-1: (allele) WBPaper00035135; (RNAi) WBPaper00005654; (RNAi) WBPaper00006395
- sle-1: (allele) WBPaper00003120
- F56B3.2: (RNAi) WBPaper00005654; (RNAi) WBPaper00006395
- oac-46: (RNAi) WBPaper00005654; (RNAi) WBPaper00006395
